# GOBP_MONOATOMIC_CATION_TRANSMEMBRANE_TRANSPORT

Organism: Mus musculus
Source: MSigDB 2026.2.Mm, GO biological process

monoatomic cation transmembrane transport

Members (881):
Akap5, Slc41a3, Slc40a1, Atp6v0a2, Kcnj4, Slc25a4, Atp6v1b1, Il4, mt-Nd4, Slc36a1, Atp1b1, Kcnj11, Slc17a6, Slc9a1, Slc30a2, Ccl21a, Slc1a3, Kcnv2, Oxsr1, Large1, Nek4, Slc15a2, Kcnk13, Lrrc38, Akap7,
Slc39a14, Stac, Atp1b2, Rgs7, Ndufv1, Slc25a25, Slc17a1, Trpv2, Slc25a12, Nedd4, Pcsk9, Trpm3, Dysf, Slc25a3, Atp7a, Kcnn3, Akap6, Cd63, Scn10a, Slc24a2, Edn3, P2ry6, Ager, Ptpn3, Kcnab1,
Trpc3, Slc16a1, Fxyd7, Slc24a5, mt-Nd2, Scn3a, Slc39a9, Casq2, Slc23a1, Kcnn2, Trpm5, Ikbkb, Abcb6, Trpv3, Slc39a5, Ywhae, Slc25a13, Slc9c1, Slc38a4, Slc39a11, Casq1, Kcnv1, Ndufs4, Slc17a7, Slc12a6,
Kcnh2, Trpc2, Ano9, Plcb3, Slc9a4, Ank2, Slc6a9, Ano10, Lyn, Slc38a1, Kcnh3, Lamp2, Itpr2, Mcur1, Slc6a3, Cox5a, Kcnj5, Aplnr, Kcnh6, Atp2c2, Gpr39, Tmem37, Calml3, Ahr, Slc26a11,
Kcnn4, Cx3cl1, Slc30a6, Aqp1, Kcnu1, P2rx4, Slc6a1, Ms4a1, Fgf13, Vdac1, Ffar1, Kcnt1, Jph3, Arln, Lcn2, Myo5a, Thy1, Nipal1, Orai2, Cbarp, Kcnj1, Sting1, Kcnd3, Fxyd5, Mmp9,
Unc80, Steap4, Kcnk6, Wnk3, Atp13a3, Trpa1, Pln, Alg10, Slc39a2, Cnga4, Atp7b, Dhrs7c, Nipsnap2, Bdkrb1, Lrrc52, Atp2b1, Dpp10, Tmem63b, Atp6v0a4, mt-Nd1, Capn3, Taco1, Catsper3, Ccr5, Zfas1,
Ucp3, Coa8, Atp6v0d2, Piezo2, Slc13a3, Slc24a4, Htr2b, Slc6a14, Nppa, Cacna1s, Kcnj16, Slc13a2, Kcnma1, Atp6v1g3, Atp6v1g2, Otop1, Lamp1, Micu3, Slc39a4, Kcnh5, Mrln, Scn8a, Slc6a13, Ppp3cb, Slc5a6,
Cacna1g, Trpc5, mt-Atp6, Stim1, Nipal2, Stimate, Cacng5, Wwp2, Ank3, Slc4a5, Ccn2, Slc17a8, Pml, Atp2b3, Abcb7, Tgfb1, Slc38a5, Slc39a7, Xcr1, Slc18a3, Abcb8, Slc4a11, Ccl21b, Tmem38b, Scn11a,
Ucp2, Slc12a8, Kcnk18, Slc34a1, Ehd3, Catsper2, Hamp, Htr2a, Atp5pf, Magt1, Tmbim1, Slc6a2, Wnt3a, Tmem163, Ano1, Calca, Atpsckmt, Cngb3, Flna, Hpn, Kcnip2, Kcnd1, Slc6a11, Slc39a6, Slc9a8,
Kcnt2, Kcnh4, Scnn1b, Slc12a9, Cnnm2, Pex5l, Stim2, Kcna10, Ccr7, Snta1, Ppp3cc, Pirt, Hrh1, Ctss, Slc6a21, Cftr, Atp6v1c1, Hvcn1, Stac3, Atp6v1d, G6pd2, Slc30a7, Grin3b, Atp5f1e, Cd19,
Tmco3, Itgb3, Ddit3, Slc41a2, P2rx5, Cherp, Calm1, Cachd1, Kcne3, Atp4b, Slc8a1, Erln, Hrc, Cacng1, Tmbim4, Kcna5, Kcna1, Grin3a, Plce1, Kcne1, Slc31a2, Grin2d, Slc6a7, Kcnj9, Cacna1a,
Abl1, Cxcl9, Gstm7, mt-Nd3, Pkd1l1, Plcg1, Kcnj2, Gas6, Ncs1, Kcnc2, Trpm8, Slc25a18, Slc24a1, Kcnn1, Slc9b1, Kel, Nos1, Nipa2, Kcns3, Akt1, Wnk4, Atp6ap1, Trpc7, Ptger3, Atp1a2,
Cacnb2, Slc12a5, Ndufs1, Amigo1, Bpifa1, Slc25a5, Trpm7, Tmem175, Htr2c, Slc12a7, Cnga1, Agtr1a, Atp6v0d1, Scn4a, Tmco1, Wnk1, Trdn, Bin1, Slc13a1, Rapgef3, Mrs2, Pde4d, Slc39a8, Ndufa10, Lhcgr,
Gp1bb, Ndufv2, Fcrl5, P2rx7, Kcne2, Slc4a10, Slc7a11, Kcnab3, Cnga2, Trpv5, Kcnmb4, Cacng6, Fxyd1, Tlr9, Plch1, P2rx6, Rgs9, Atp6v1e1, Slc5a2, Ibtk, Kcna4, Slc28a3, Orai3, Slc39a3, Surf1,
Ero1a, Cacnb4, Slc9a7, Coro1a, Slc5a12, Tmem63c, Abcc8, Zdhhc13, Mmgt2, Scn1a, Plcl2, Tesc, Grxcr1, Tfrc, Gp9, Bhlha15, Slc25a22, Atp6v0b, Tmem150c, Catsper4, Ifng, Grin2b, Snx27, Iscu, Sco1,
Cacna1b, Cacna1f, Slc39a13, Hcn3, Letm1, Plcb2, Prnp, Opa1, Atp2b4, Agrn, Kcns2, Bax, Stac2, Prkd1, Prkce, Fgf12, Glp1r, Snap25, Fxyd3, Psen1, Fgf2, Slc5a1, Hamp2, Ndufs2, Kcnk5,
Slc6a8, Slc11a1, Slc15a1, Rangrf, Crbn, Slc46a1, Kcnk16, Adcyap1r1, Plcg2, Ndufs7, Panx1, Kcng1, Itgav, Slc6a19, Tmem63a, Slc30a10, Hcn4, Snca, Abcc5, Kcnj10, Maip1, Tusc3, Slc5a8, Oga, Slc4a4,
Atp6v0a1, Slc35g1, Romo1, Asic5, Mcub, Slc12a1, Calhm5, Slc6a15, Atp1b3, Slc41a1, Gpm6a, Atp6v0e, Slc25a37, Edn1, Uqcrfs1, Cab39, Kcnc1, Slc25a23, Kcnk2, Ngf, Lime1, Nalf1, Clcn7, Slc9a3, Ntsr1,
Slc25a28, Dlg1, Pten, Atp13a5, Cxcr3, Slc17a3, Atp6v1c2, Fasl, Gnb2, Cxcl10, Bmp4, Kcnj6, Asic1, Kcng2, Slc39a10, Cyc1, mt-Nd4l, Abcc2, Atp6v1g1, Slc30a8, Piezo1, Calhm1, Rgs4, Faim2, Fxyd2,
Kcnj13, Ptpn6, Kcna6, Kcnc3, Kcnd2, Chp2, Gper1, Slc15a4, Ccl19, Slc6a12, Mcoln3, Slc25a27, Cacng8, Fxn, Slc38a2, Hspa9, Trpc1, Uqcrh, Letm2, Ptpn22, Pkd2, Xcl1, Kcna3, Slc4a7, Ppp3ca,
P2rx3, Cacna2d2, Tspan13, Slc30a4, Scn5a, Pde4b, Kcnh1, Kcnb2, Trpm6, Sln, Grm6, Dmd, Mettl21c, Slc9a6, Spg7, Lrrc26, Selenon, Commd1, Calhm6, Atp5f1d, Mtnr1b, Tpcn1, P2rx2, Slc29a4, Cyba,
Cd4, Scn2a, Kcnj14, Atp6v1f, Kcnq1, Slc6a17, Tmc1, Kcnq5, Tmem38a, Grin2c, Cacna1i, mt-Co3, Kcnk15, Atp13a2, Cox4i2, Atp6v0c, Atg5lrt, Grina, Nipal4, Atp5mg, Cav3, Kcnj15, Kcnb1, Ndufa2, Slc18a1,
Slc5a3, Otop3, Slc17a2, Cacnb1, Kcnh8, Kcnf1, mt-Co1, Gm28040, Ptk2b, Catsper1, Cemip, Tgfb2, S100a1, Trpc4, Pkd1l2, Pkd1, Slc39a1, Prss8, Rem1, Scn3b, Prkg1, Nnt, Pkdrej, Ucp1, Slc13a5,
Ap3b2, Atp5f1b, Mfsd4b5, Slc48a1, Slc6a20a, Scn9a, Ghitm, Slc6a20b, Orai1, C2cd6, Scn1b, Npsr1, Slc30a5, Arf1, Camk2d, Slc13a4, Steap3, Plcb1, Kcnrg, Trpm4, Slc4a8, Calhm3, Cox7a1, Oprm1, Slc22a1,
F2rl3, Slc5a5, Scnn1g, G6pdx, Grik1, Slc36a2, Calhm2, Fgf14, Gimap3, Ms4a2, Clec4b1, Asic2, Slc25a11, Tmc2, Kcnk3, Lck, Slc6a18, Calm3, Kcng3, Slc31a1, Kiss1r, Drd3, Kcnq2, Kcnc4, Slc17a4,
Trpv6, Cabp1, Atp5me, Slc5a10, Rnasek, Slc4a9, Drd1, Kcnk10, Kcnj3, Pkd1l3, Atp6v1b2, Atp2a3, Phb2, Pik3c2a, Slc47a2, Slc46a3, Ap3b1, Slc9a2, mt-Nd5, Tmem43, Nr3c2, Slc6a4, Plcl1, Bak1, Micu2,
Sec61a1, Jsrp1, F2r, Sestd1, Slc6a5, Ccdc51, Trpm1, Slc34a3, Slc9a5, Slc5a9, Steap2, Slc34a2, Ndufs3, Gp1ba, Adrb1, Best2, mt-Atp8, Map3k7, Kcnmb3, Unc79, Atp2c1, Cacng7, Hcn1, F2, Cracr2a,
Slc32a1, Slc6a6, Tomm40, Slmap, mt-Cytb, Oprl1, Scara5, Slc30a3, Mcoln1, Psen2, P2rx1, Afg3l2, Grm7, Kcnk4, Kcnab2, Cnga3, Atp6v1a, Kcnq3, Cngb1, Diaph1, Nalcn, Micu1, Dmxl2, Pkd2l1, Atp12a,
Pik3cg, Scn7a, Ryr2, Atp5mc1, Cacna1d, Stk39, Gria2, Slc9a9, Atp6v1e2, P2ry12, Kcnj12, Tmem65, Slc12a3, Tmbim6, Ptprc, Otop2, Ednra, Trpc6, Sri, Slc47a1, Tmem94, Gimap5, Cacna2d3, Fmr1, Atp6ap2,
Slc12a2, Pkd2l2, Cnksr3, Mcu, Slc12a4, Slc20a2, Atg5, Slc18a2, Nipal3, Kcna7, Kcnk7, Ano6, Slc30a1, Slc6a16, Kcna2, Slc18b1, Hif1a, Cacna2d1, Fxyd6, Abcc9, Chp1, Atp1a1, Cacng3, mt-Nd6, Cnnm4,
Slc8b1, Atp2a2, Trpv1, Kcnh7, Asic4, Plch2, Bpifa5, Atp2a1, Tmem109, Kif5b, Cacna2d4, Wnk2, Atp5pb, Atp1a4, Atp6v0e2, Bcl2, Atp5pd, Clcn3, Kcnq4, Il13, Fkbp1a, Kcnk9, Fyn, Calhm4, Ubr3,
Ednrb, Kcnip4, Itpr3, Itpr1, Epo, Trpv4, Kcnk1, Kcns1, Atp5f1a, Panx3, Atp5mc3, Slc20a1, Gsto1, Ryr3, Grin2a, Ubqln1, Slc24a3, Gpr35, Slc5a4a, Slc8a2, Cacna1c, Atp4a, Kcne4, Oprk1, Sphk2,
Atp5mc2, Ptgdr2, Dnm2, mt-Co2, Slc8a3, Ndufb7, Asph, Cav1, Slc36a3, Tpcn2, Tmem165, Atp1a3, Kcne5, Slc1a1, Fkbp1b, Nipa1, Mmgt1, Grin1, Slc11a2, Scn2b, Cacng2, Scn4b, Tcirg1, Kcnip3, Slc39a12,
Kcnmb1, Ctns, Chd7, Slc5a4b, Hcn2, Fhl1, Smdt1, Alox5, Ryr1, Ubash3b, Cacnb3, Atox1, Cacng4, Lrrc55, Ndufs8, Fbxo11, Fxyd4, Chrna4, Atp6v1h, Adrb2, Atp13a4, Ap3d1, Asic3, Atp2b2, Cacna1h,
Slc9b2, Dpp6, Mcoln2, Kcnk12, Kcnip1, Trpm2, Slc30a9, Kcnmb2, Pdpk1, Slc5a11, Scnn1a, Nol3, Ppp3r1, Gp5, Slc25a14, Osr1, Drd2, Ppp3r2, Plp1, Cacna1e, Kcng4, Tmem168, Kcnj8, Nedd4l, Heph,
Ccl3, Anxa5, Gjc2, Calm2, Sumo1, Pawr

Exact source: GO:0098655
